# 3-Oxohexadecanoyl-CoA

Organism: Homo sapiens
Source: Harmonizome dataset HMDB Metabolites of Enzymes
Set type: metabolite
Association: protein-metabolite associations by manual literature curation
Measurement: association by literature curation

Genes (9):
HADHB ACAA2 HSD17B10 HADH EHHADH ACAA1 HSD17B4 HSD17B12 HADHA

Link: http://www.hmdb.ca/metabolites/HMDB06402
